Organism: Xenopus laevis
Source: Gene Ontology annotations
Aspect: biological process
Evidence codes: IEA electronic annotation; ISS sequence or structural similarity

Genes annotated directly (2):
- ddi2.L (DNA damage inducible 1 homolog 2 L homeolog): acts upstream of or within, ISS; IEA
- ddi2.S (DNA damage inducible 1 homolog 2 S homeolog): acts upstream of or within, IEA

GO term: regulation of DNA stability
Any process that modulates the stability of DNA.
Identifier: GO:0097752
Parent terms: is a regulation of biological quality
